Organism: Homo sapiens
Source: miEAA, NPInter mature

microRNAs (1):
hsa-miR-431-5p

microRNA set: NONHSAG030400
